negative regulation of developmental growth
Arabidopsis thaliana, Gene Ontology annotations

Any process that stops, prevents, or reduces the frequency, rate or extent of developmental growth.

Identifier: GO:0048640
Synonyms: down regulation of developmental growth; down-regulation of developmental growth; downregulation of developmental growth
Parent terms: is a negative regulation of growth; is a regulation of developmental growth; is a negative regulation of developmental process
Regulates: negatively regulates developmental growth
Child terms with annotated genes: negative regulation of multicellular organism growth (1); negative regulation of organ growth (8); negative regulation of unidimensional cell growth (4); negative regulation of developmental vegetative growth (4)
Aspect: biological process
Evidence codes: IMP mutant phenotype

Genes annotated directly (2):
- MYB11 (myb domain protein 11): involved in, IMP PMID:18359753
- PAS2 (Protein-tyrosine phosphatase-like, PTPLA): acts upstream of or within, IMP PMID:16698944

Further genes annotated to more specific terms (17):
AT1G66810, AT2G41800, AT3G23090, AT3G47180, AT4G20350, AT5G52140, AT5G52150, AT5G52155, AT5G66815, BB, DA1, GAI, NIK1, PCAP1, PTL, RGA1, SAMBA
